Transcription factor: Trp63 (transformation related protein 63)
Species: Mus musculus
Database: TransmiR v3, ChIP-seq

Level 1: binding at a predicted promoter (72):
- mmu-mir-107
- mmu-mir-711
- mmu-mir-688
- mmu-mir-8105
- mmu-mir-130c
- mmu-mir-34b
- mmu-mir-6896
- mmu-mir-5135
- mmu-mir-125a
- mmu-mir-146b
- mmu-mir-6394
- mmu-mir-592
- mmu-mir-205
- mmu-mir-1962
- mmu-mir-6990
- mmu-mir-7078
- mmu-mir-5621
- mmu-mir-6997
- mmu-mir-7661
- mmu-mir-6941
- mmu-mir-29b-1
- mmu-mir-3082
- mmu-mir-3097
- mmu-mir-6236
- mmu-mir-1941
- mmu-mir-7074
- mmu-mir-6952
- mmu-mir-12206
- mmu-mir-5620
- mmu-mir-6417
- mmu-mir-429
- mmu-mir-6977
- mmu-mir-3109
- mmu-mir-6769b
- mmu-mir-7216
- mmu-mir-682
- mmu-mir-6999
- mmu-mir-763
- mmu-mir-7077
- mmu-mir-7079
- mmu-mir-6962
- mmu-mir-7039
- mmu-mir-101c
- mmu-mir-484
- mmu-mir-7080
- mmu-mir-219b
- mmu-mir-200b
- mmu-mir-12201
- mmu-mir-185
- mmu-mir-7681
- mmu-mir-6374
- mmu-let-7e
- mmu-mir-7239
- mmu-mir-1927
- mmu-mir-99b
- mmu-mir-760
- mmu-mir-7032
- mmu-mir-200a
- mmu-mir-26a-1
- mmu-mir-708
- mmu-mir-7062
- mmu-mir-12205
- mmu-mir-1942
- mmu-mir-423
- mmu-mir-7005
- mmu-mir-6393
- mmu-mir-29a
- mmu-mir-466q
- mmu-mir-34c
- mmu-mir-7118
- mmu-mir-6240
- mmu-mir-7011

Level 2: binding at a promoter supported by high-throughput data (17):
mmu-mir-6541 mmu-mir-6353 mmu-mir-8098 mmu-mir-2139 mmu-mir-7088 mmu-mir-7061 mmu-mir-6916 mmu-mir-7649 mmu-mir-31 mmu-mir-7020 mmu-mir-7651 mmu-mir-687 mmu-mir-3473g mmu-mir-704 mmu-mir-3061 mmu-mir-153 mmu-mir-698
